Phenotype: abnormal retina outer nuclear layer morphology
Species: Mus musculus
Database: Mouse Genome Informatics, Mammalian Phenotype annotations of single-gene genotypes
Description: any structural anomaly of the retinal layer that contains the nuclei and cell bodies of rods and cones
Identifier: MP:0003731
Synonyms: abnormal retina ONL morphology; abnormal retinal ONL morphology; abnormal retinal outer nuclear layer morphology
Parent terms: is a abnormal retina neuronal layer morphology
Child terms with annotated genes: disorganized retina outer nuclear layer (16); retina outer nuclear layer degeneration (50); abnormal retina outer nuclear layer thickness (134)

Genes whose perturbation gives this phenotype (112):
- Vldlr (very low density lipoprotein receptor): Vldlr<m1Btlr>/Vldlr<m1Btlr> PMID:21757581
- Ginm1 (glycoprotein integral membrane 1): Ginm1<tm1b(EUCOMM)Wtsi>/Ginm1<tm1b(EUCOMM)Wtsi>
- Mboat4 (membrane bound O-acyltransferase domain containing 4): Mboat4<tm2b(EUCOMM)Hmgu>/Mboat4<tm2b(EUCOMM)Hmgu>
- Abcb5 (ATP-binding cassette, sub-family B member 5): Abcb5<tm1.2Nyf>/Abcb5<tm1.2Nyf> PMID:25030174
- Mcoln1 (mucolipin 1): Mcoln1<tm1Sasl>/Mcoln1<tm1Sasl> PMID:17924347
- Erc2 (ELKS/RAB6-interacting/CAST family member 2): Erc2<tm1Toh>/Erc2<tm1Toh> PMID:22933801
- Pigq (phosphatidylinositol glycan anchor biosynthesis, class Q): Pigq<tm2b(EUCOMM)Wtsi>/Pigq<+>
- Pde4dip (phosphodiesterase 4D interacting protein (myomegalin)): Pde4dip<tm1b(KOMP)Wtsi>/Pde4dip<+>
- Cstb (cystatin B): Cstb<tm1b(EUCOMM)Wtsi>/Cstb<tm1b(EUCOMM)Wtsi>
- Cerkl (ceramide kinase-like): Cerkl<em1Gmar>/Cerkl<tm1.1Geno> PMID:32658961
- Gins4 (GINS complex subunit 4): Gins4<tm1b(EUCOMM)Hmgu>/Gins4<+>
- Ino80d (INO80 complex subunit D): Ino80d<tm1b(EUCOMM)Wtsi>/Ino80d<+>
- Ckap5 (cytoskeleton associated protein 5): Ckap5<tm2b(EUCOMM)Hmgu>/Ckap5<+>
- Dazap2 (DAZ associated protein 2): Dazap2<em1(IMPC)Bay>/Dazap2<em1(IMPC)Bay>
- Rspo1 (R-spondin 1): Rspo1<tm2b(KOMP)Wtsi>/Rspo1<tm2b(KOMP)Wtsi>
- Aif1l (allograft inflammatory factor 1-like): Aif1l<tm1b(EUCOMM)Wtsi>/Aif1l<tm1b(EUCOMM)Wtsi>
- Pank2 (pantothenate kinase 2): Pank2<tm1Jgt>/Pank2<tm1Jgt> PMID:15525657
- Mertk (MER proto-oncogene tyrosine kinase): Mertk<tm1Gkm>/Mertk<tm1Gkm> PMID:12556419
- Trib2 (tribbles pseudokinase 2): Trib2<tm1b(KOMP)Wtsi>/Trib2<tm1b(KOMP)Wtsi>
- Orai3 (ORAI calcium release-activated calcium modulator 3): Orai3<em1(IMPC)Bay>/Orai3<em1(IMPC)Bay>
- Adgrg7 (adhesion G protein-coupled receptor G7): Adgrg7<tm1b(EUCOMM)Hmgu>/Adgrg7<tm1b(EUCOMM)Hmgu>
- Cacna1f (calcium channel, voltage-dependent, alpha 1F subunit): Cacna1f<nob2>/Cacna1f<nob2> PMID:16597347; Cacna1f<nob2>/Y PMID:16597347; Cacna1f<tm1.1Sdie>/Cacna1f<tm1.1Sdie> PMID:24163243; 2 more
- Nr2e1 (nuclear receptor subfamily 2, group E, member 1): Nr2e1<tm1Rtyu>/Nr2e1<tm1Rtyu> PMID:10706625
- Fscb (fibrous sheath CABYR binding protein): Fscb<em1(IMPC)Bay>/Fscb<em1(IMPC)Bay>
- Gnb1 (guanine nucleotide binding protein (G protein), beta 1): Gnb1<em1(IMPC)Bay>/Gnb1<+>
- Pcare (photoreceptor cilium actin regulator): Pcare<tm1Kpal>/Pcare<tm1Kpal> PMID:25616964
- Nr2e3 (nuclear receptor subfamily 2, group E, member 3): Nr2e3<rd7>/Nr2e3<rd7> PMID:16110338; Nr2e3<tm1Dgen>/Nr2e3<tm1Dgen> PMID:18547563
- Mccc1 (methylcrotonoyl-Coenzyme A carboxylase 1 (alpha)): Mccc1<em1(IMPC)Bay>/Mccc1<+>
- Nlrp2 (NLR family, pyrin domain containing 2): Nlrp2<tm1b(KOMP)Wtsi>/Nlrp2<tm1b(KOMP)Wtsi>
- Mtcl2 (microtubule crosslinking factor 2): Mtcl2<em1(IMPC)Bay>/Mtcl2<em1(IMPC)Bay>
- Lmo7 (LIM domain only 7): Lmo7<tm1Tilg>/Lmo7<tm1Tilg> PMID:12761045
- Yipf5 (Yip1 domain family, member 5): Yipf5<tm1b(EUCOMM)Hmgu>/Yipf5<+>
- Itgb8 (integrin beta 8): Itgb8<tm1b(KOMP)Wtsi>/Itgb8<+>
- Nek1 (NIMA (never in mitosis gene a)-related expressed kinase 1): Nek1<em1(IMPC)Bay>/Nek1<em1(IMPC)Bay>
- Zbtb5 (zinc finger and BTB domain containing 5): Zbtb5<tm2b(EUCOMM)Hmgu>/Zbtb5<tm2b(EUCOMM)Hmgu>
- Bmp4 (bone morphogenetic protein 4): Bmp4<tm1b(EUCOMM)Hmgu>/Bmp4<+>
- Plscr1 (phospholipid scramblase 1): Plscr1<tm1b(EUCOMM)Hmgu>/Plscr1<tm1b(EUCOMM)Hmgu>
- Sirpa (signal-regulatory protein alpha): Sirpa<tm1b(EUCOMM)Hmgu>/Sirpa<tm1b(EUCOMM)Hmgu>
- Slc44a1 (solute carrier family 44, member 1): Slc44a1<tm1b(EUCOMM)Hmgu>/Slc44a1<tm1b(EUCOMM)Hmgu>
- Efcab14 (EF-hand calcium binding domain 14): Efcab14<tm1b(KOMP)Wtsi>/Efcab14<tm1b(KOMP)Wtsi>
- Eif2b5 (eukaryotic translation initiation factor 2B, subunit 5 epsilon): Eif2b5<tm1.1Vdk>/Eif2b5<tm1.1Vdk> PMID:26974157
- Dnd1 (DND microRNA-mediated repression inhibitor 1): Dnd1<em1(IMPC)Bay>/Dnd1<em1(IMPC)Bay>
- Alms1 (ALMS1, centrosome and basal body associated): Alms1<Gt(XH152)Byg>/Alms1<Gt(XH152)Byg> PMID:16000322
- Zfpl1 (zinc finger like protein 1): Zfpl1<tm2b(EUCOMM)Wtsi>/Zfpl1<tm2b(EUCOMM)Wtsi>
- Cidea (cell death-inducing DNA fragmentation factor, alpha subunit-like effector A): Cidea<tm1b(EUCOMM)Hmgu>/Cidea<tm1b(EUCOMM)Hmgu>
- Puf60 (poly-U binding splicing factor 60): Puf60<em1(IMPC)Bay>/Puf60<+>
- Brd4 (bromodomain containing 4): Brd4<tm1b(EUCOMM)Wtsi>/Brd4<+>
- Nphp4 (nephronophthisis 4 (juvenile) homolog (human)): Nphp4<nmf192>/Nphp4<nmf192> PMID:21078623
- Hibadh (3-hydroxyisobutyrate dehydrogenase): Hibadh<tm1b(EUCOMM)Wtsi>/Hibadh<tm1b(EUCOMM)Wtsi>
- Lrp5 (low density lipoprotein receptor-related protein 5): Lrp5<tm1Dgen>/Lrp5<tm1Dgen>
- Ttll3 (tubulin tyrosine ligase-like family, member 3): Ttll3<tm1d(EUCOMM)Wtsi>/Ttll3<tm1d(EUCOMM)Wtsi> PMID:28104815
- Clcc1 (chloride channel CLIC-like 1): Clcc1<tm1b(KOMP)Mbp>/Clcc1<+> PMID:30157172
- Rs1 (retinoschisis (X-linked, juvenile) 1 (human)): Rs1<tmgc1>/Rs1<tmgc1> PMID:16088326
- Uchl3 (ubiquitin carboxyl-terminal esterase L3 (ubiquitin thiolesterase)): Uchl3<tm1Tilg>/Uchl3<tm1Tilg> PMID:12761045; Uchl3<tm1Tilg>/Uchl3<tm1Tilg> PMID:16816367
- Rho (rhodopsin): Rho<tm1(EDNRB)Fji>/Rho<tm1(EDNRB)Fji> PMID:15939043
- Map3k1 (mitogen-activated protein kinase kinase kinase 1): Map3k1<tm1Yxia>/Map3k1<tm1Yxia> PMID:21862560
- Gkap1 (G kinase anchoring protein 1): Gkap1<tm2b(EUCOMM)Hmgu>/Gkap1<tm2b(EUCOMM)Hmgu>
- Rps6kc1 (ribosomal protein S6 kinase C1): Rps6kc1<tm1b(EUCOMM)Wtsi>/Rps6kc1<tm1b(EUCOMM)Wtsi>
- Gngt2 (guanine nucleotide binding protein (G protein), gamma transducing activity polypeptide 2): Gngt2<em1(IMPC)Bay>/Gngt2<em1(IMPC)Bay>
- Hmmr (hyaluronan mediated motility receptor (RHAMM)): Hmmr<tm1b(EUCOMM)Hmgu>/Hmmr<tm1b(EUCOMM)Hmgu>
- Ndp (Norrie disease (pseudoglioma) (human)): Ndp<tm1Wbrg>/Y PMID:8789439
- Eif4h (eukaryotic translation initiation factor 4H): Eif4h<tm1b(EUCOMM)Wtsi>/Eif4h<+>
- Prph2 (peripherin 2): Prph2<Rd2>/Prph2<Rd2> PMID:7440795
- Cacna2d4 (calcium channel, voltage-dependent, alpha 2/delta subunit 4): Cacna2d4<lob>/Cacna2d4<lob> PMID:11053310; Cacna2d4<lob>/Cacna2d4<lob> PMID:16877424
- Arl6 (ADP-ribosylation factor-like 6): Arl6<tm2Vcs>/Arl6<tm2Vcs> PMID:22139371
- Cc2d2a (coiled-coil and C2 domain containing 2A): Cc2d2a<tm1Asw>/Cc2d2a<tm1Asw> PMID:24947469
- Zfp160 (zinc finger protein 160): Zfp160<tm1b(EUCOMM)Wtsi>/Zfp160<tm1b(EUCOMM)Wtsi>
- Clcn2 (chloride channel, voltage-sensitive 2): Clcn2<tm1Tjj>/Clcn2<tm1Tjj> PMID:11250895
- Timm50 (translocase of inner mitochondrial membrane 50): Timm50<tm1b(EUCOMM)Wtsi>/Timm50<+>
- Zmym2 (zinc finger, MYM-type 2): Zmym2<em1(IMPC)Bay>/Zmym2<+>
- Crb1 (crumbs family member 1, photoreceptor morphogenesis associated): Crb1<tm1Wij>/Crb1<tm2Wij> PMID:17234588
- Ctsh (cathepsin H): Ctsh<tm1b(KOMP)Wtsi>/Ctsh<tm1b(KOMP)Wtsi>
- Trim59 (tripartite motif-containing 59): Trim59<tm1b(EUCOMM)Hmgu>/Trim59<+>
- Tmem98 (transmembrane protein 98): Tmem98<Rwhs>/Tmem98<Rwhs> PMID:31266059; Tmem98<em1Jkn>/Tmem98<em1Jkn> PMID:31266059; Tmem98<em2Jkn>/Tmem98<em2Jkn> PMID:31266059; 3 more
- Gpr75 (G protein-coupled receptor 75): Gpr75<tm1(KOMP)Vlcg>/Gpr75<tm1(KOMP)Vlcg> PMID:37840219
- Atp13a4 (ATPase type 13A4): Atp13a4<em1(IMPC)Bay>/Atp13a4<em1(IMPC)Bay>
- Poglut1 (protein O-glucosyltransferase 1): Poglut1<em1(IMPC)Bay>/Poglut1<+>
- Ccnt2 (cyclin T2): Ccnt2<tm1b(EUCOMM)Wtsi>/Ccnt2<+>
- Rimoc1 (RAB7A interacting MON1-CCZ1 complex subunit 1): Rimoc1<tm1b(EUCOMM)Wtsi>/Rimoc1<tm1b(EUCOMM)Wtsi>
- Tlcd3b (TLC domain containing 3B): Tlcd3b<em1(IMPC)Bay>/Tlcd3b<em1(IMPC)Bay>
- Nrl (neural retina leucine zipper gene): Nrl<tm1Asw>/Nrl<tm1Asw> PMID:11694879; Nrl<tm1.1(Thrb)Df>/Nrl<tm1.1(Thrb)Df> PMID:21813673
- Trp53bp2 (transformation related protein 53 binding protein 2): Trp53bp2<tm1Xlu>/Trp53bp2<tm1Xlu> PMID:20619750
- Rnf44 (ring finger protein 44): Rnf44<em1(IMPC)Bay>/Rnf44<em1(IMPC)Bay>
- Cd46 (CD46 antigen, complement regulatory protein): Cd46<tm1Atk>/Cd46<tm1Atk> PMID:27295359
- Crx (cone-rod homeobox): Crx<tm1.1Smgc>/Crx<+> PMID:24516401
- Jcad (junctional cadherin 5 associated): Jcad<em1(IMPC)Bay>/Jcad<em1(IMPC)Bay>
- Sun1 (Sad1 and UNC84 domain containing 1): Sun1<tm1b(EUCOMM)Wtsi>/Sun1<tm1b(EUCOMM)Wtsi>
- Clpsl2 (colipase-like 2): Clpsl2<em1(IMPC)Bay>/Clpsl2<em1(IMPC)Bay>
- Phlpp1 (PH domain and leucine rich repeat protein phosphatase 1): Phlpp1<em1(IMPC)Bay>/Phlpp1<em1(IMPC)Bay>
- Foxf2 (forkhead box F2): Foxf2<W174R>/Foxf2<+> PMID:22022403
- Irf3 (interferon regulatory factor 3): Irf3<tm1Ttg>/Irf3<tm1Ttg> PMID:31281243
- Adipor1 (adiponectin receptor 1): Adipor1<tm1b(EUCOMM)Hmgu>/Adipor1<tm1b(EUCOMM)Hmgu>
- Cx3cr1 (C-X3-C motif chemokine receptor 1): Cx3cr1<tm1Litt>/Cx3cr1<tm1Litt> PMID:29669747
- Ccdc181 (coiled-coil domain containing 181): Ccdc181<tm1b(EUCOMM)Hmgu>/Ccdc181<tm1b(EUCOMM)Hmgu>
- Eml2 (echinoderm microtubule associated protein like 2): Eml2<tm1b(EUCOMM)Wtsi>/Eml2<tm1b(EUCOMM)Wtsi>
- Rd3 (retinal degeneration 3): Rd3<em1(IMPC)Bay>/Rd3<em1(IMPC)Bay>
- Mif4gd (MIF4G domain containing): Mif4gd<tm1b(KOMP)Wtsi>/Mif4gd<tm1b(KOMP)Wtsi>
- Pde6b (phosphodiesterase 6B, cGMP, rod receptor, beta polypeptide): Pde6b<rd1>/Pde6b<rd1> PMID:11114194
- Cep19 (centrosomal protein 19): Cep19<tm1b(EUCOMM)Hmgu>/Cep19<tm1b(EUCOMM)Hmgu>
- Arl6ip6 (ADP-ribosylation factor-like 6 interacting protein 6): Arl6ip6<em1(IMPC)Bay>/Arl6ip6<em1(IMPC)Bay>
- Mapk8 (mitogen-activated protein kinase 8): Mapk8<tm1Wag>/Mapk8<tm1Wag> PMID:31450635
- Mpp2 (membrane protein, palmitoylated 2 (MAGUK p55 subfamily member 2)): Mpp2<tm1b(KOMP)Wtsi>/Mpp2<tm1b(KOMP)Wtsi>
- Stra6 (stimulated by retinoic acid gene 6): Stra6<tm1.1Jvli>/Stra6<tm1.1Jvli> PMID:24852372
- Polr1a (polymerase (RNA) I polypeptide A): Polr1a<tm1b(EUCOMM)Hmgu>/Polr1a<+>
- Agtpbp1 (ATP/GTP binding protein 1): Agtpbp1<pcd>/Agtpbp1<pcd> PMID:21824473
- Mirc40: Mirc40<tm1Jzb>/Mirc40<tm1Jzb> PMID:28559309
- Cct2 (chaperonin containing TCP1 subunit 2): Cct2<em1Tiwata>/Cct2<em2Tiwata> PMID:38830954
- Cep250 (centrosomal protein 250): Cep250<tm1Jzb>/Cep250<tm1Jzb> PMID:30998843
- Dyrk1b (dual-specificity tyrosine phosphorylation regulated kinase 1b): Dyrk1b<tm1b(EUCOMM)Wtsi>/Dyrk1b<+>
- Aak1 (AP2 associated kinase 1): Aak1<tm1b(EUCOMM)Hmgu>/Aak1<tm1b(EUCOMM)Hmgu>
- Mef2d (myocyte enhancer factor 2D): Mef2d<tm1.2Tfur>/Mef2d<tm1.2Tfur> PMID:25757744
- Mfsd2a (MFSD2 lysolipid transporter A, lysophospholipid): Mfsd2a<tm1Dls>/Mfsd2a<tm1Dls> PMID:27008858

Further genes annotated to more specific terms (126):
- Chm (CHM Rab escort protein)
- C1qtnf5 (C1q and tumor necrosis factor related protein 5)
- Opa3 (optic atrophy 3)
- Rp1l1 (retinitis pigmentosa 1 homolog like 1)
- Guca1a (guanylate cyclase activator 1a (retina))
- rd13
- Sirt6 (sirtuin 6)
- Naglu (alpha-N-acetylglucosaminidase (Sanfilippo disease IIIB))
- Slc4a7 (solute carrier family 4, sodium bicarbonate cotransporter, member 7)
- Lgr4 (leucine-rich repeat-containing G protein-coupled receptor 4)
- Arl3 (ADP-ribosylation factor-like 3)
- Tmem135 (transmembrane protein 135)
- Hsp90aa1 (heat shock protein 90, alpha (cytosolic), class A member 1)
- Msi1 (musashi RNA-binding protein 1)
- Pde6d (phosphodiesterase 6D, cGMP-specific, rod, delta)
- Slc7a14 (solute carrier family 7 (cationic amino acid transporter, y+ system), member 14)
- Bbs10 (Bardet-Biedl syndrome 10)
- Mab21l1 (mab-21-like 1)
- Reep6 (receptor accessory protein 6)
- Bbs1 (Bardet-Biedl syndrome 1)
- Krd (kidney and retinal defects)
- Asic3 (acid-sensing ion channel 3)
- Fos (Fos proto-oncogene, AP-1 transcription factor subunit)
- Oat (ornithine aminotransferase)
- hug (hugger)
- Lrat (lecithin-retinol acyltransferase (phosphatidylcholine-retinol-O-acyltransferase))
- Fscn2 (fascin actin-bundling protein 2)
- Impdh1 (inosine monophosphate dehydrogenase 1)
- Kcnv2 (potassium channel, subfamily V, member 2)
- Large1 (LARGE xylosyl- and glucuronyltransferase 1)
- Dnajc5 (DnaJ heat shock protein family (Hsp40) member C5)
- Rp2 (retinitis pigmentosa 2 homolog)
- Cngb1 (cyclic nucleotide gated channel beta 1)
- Atoh7 (atonal bHLH transcription factor 7)
- Prom1 (prominin 1)
- Cln8 (CLN8 transmembrane ER and ERGIC protein)
- Spata7 (spermatogenesis associated 7)
- Clcn7 (chloride channel, voltage-sensitive 7)
- Pomgnt1 (protein O-linked mannose beta 1,2-N-acetylglucosaminyltransferase)
- Syne2 (spectrin repeat containing, nuclear envelope 2)
- Bbs7 (Bardet-Biedl syndrome 7)
- Rab28 (RAB28, member RAS oncogene family)
- Cd36 (CD36 molecule)
- Ccl2 (C-C motif chemokine ligand 2)
- Kcnb1 (potassium voltage gated channel, Shab-related subfamily, member 1)
- Nxnl1 (nucleoredoxin-like 1)
- Cyp4v3 (cytochrome P450, family 4, subfamily v, polypeptide 3)
- C3ar1 (complement component 3a receptor 1)
- Rbp3 (retinol binding protein 3, interstitial)
- Cfap418 (cilia and flagella associated protein 418)
- Ccr2 (C-C motif chemokine receptor 2)
- Chsy1 (chondroitin sulfate synthase 1)
- E2f1 (E2F transcription factor 1)
- Rom1 (rod outer segment membrane protein 1)
- Hkdc1 (hexokinase domain containing 1)
- Sdccag8 (serologically defined colon cancer antigen 8)
- Tub (TUB bipartite transcription factor)
- Cep78 (centrosomal protein 78)
- Sirt1 (sirtuin 1)
- Atp1b2 (ATPase, Na+/K+ transporting, beta 2 polypeptide)
- Tmem218 (transmembrane protein 218)
- Fkrp (fukutin related protein)
- Ttll5 (tubulin tyrosine ligase-like family, member 5)
- Atf6 (activating transcription factor 6)
- Cep290 (centrosomal protein 290)
- Saxo6 (stabilizer of axonemal microtubules 6)
- Nphp1 (nephronophthisis 1 (juvenile) homolog (human))
- Ubb (ubiquitin B)
- Sod1 (superoxide dismutase 1, soluble)
- Arsg (arylsulfatase G)
- Atxn7 (ataxin 7)
- Agpat3 (1-acylglycerol-3-phosphate O-acyltransferase 3)
- Bbs12 (Bardet-Biedl syndrome 12)
- Fam161a (family with sequence similarity 161, member A)
- Slc4a5 (solute carrier family 4, sodium bicarbonate cotransporter, member 5)
- Slc24a1 (solute carrier family 24 (sodium/potassium/calcium exchanger), member 1)
- Pcdh15 (protocadherin 15)
- Gt(ROSA)26Sor (gene trap ROSA 26, Philippe Soriano)
- Ncam1 (neural cell adhesion molecule 1)
- Asrgl1 (asparaginase like 1)
- Map1b (microtubule-associated protein 1B)
- Prcd (photoreceptor disc component)
- Bbs2 (Bardet-Biedl syndrome 2)
- Tspan12 (tetraspanin 12)
- Mfrp (membrane frizzled-related protein)
- Epg5 (ectopic P-granules 5 autophagy tethering factor)
- Ccdc66 (coiled-coil domain containing 66)
- Aipl1 (aryl hydrocarbon receptor-interacting protein-like 1)
- Rdh13 (retinol dehydrogenase 13 (all-trans and 9-cis))
- Stk38 (serine/threonine kinase 38)
- Pde6a (phosphodiesterase 6A, cGMP-specific, rod, alpha)
- Abca4 (ATP-binding cassette, sub-family A member 4)
- Pou4f2 (POU domain, class 4, transcription factor 2)
- Rpe65 (retinal pigment epithelium 65)
- Sema4a (sema domain, immunoglobulin domain (Ig), transmembrane domain (TM) and short cytoplasmic domain, (semaphorin) 4A)
- Rras2 (RAS oncogene related 2)
- Nmnat1 (nicotinamide nucleotide adenylyltransferase 1)
- Bsg (basigin)
- Rp1 (retinitis pigmentosa 1 (human))
- Impg2 (interphotoreceptor matrix proteoglycan 2)
- Rpgrip1 (retinitis pigmentosa GTPase regulator interacting protein 1)
- Tubgcp4 (tubulin, gamma complex component 4)
- Ctnna1 (catenin alpha 1)
- Cabp4 (calcium binding protein 4)
- Elovl4 (ELOVL fatty acid elongase 4)
- Whrn (whirlin)
- Cnga1 (cyclic nucleotide gated channel alpha 1)
- Mirc35hg (microRNA cluster 35, host gene)
- Rpl24 (ribosomal protein L24)
- Lpcat1 (lysophosphatidylcholine acyltransferase 1)
- Otx2 (orthodenticle homeobox 2)
- Apoe (apolipoprotein E)
- Ercc1 (excision repair cross-complementing rodent repair deficiency, complementation group 1)
- Pfdn5 (prefoldin 5)
- Ppt1 (palmitoyl-protein thioesterase 1)
- Rbp4 (retinol binding protein 4, plasma)
- Tulp1 (TUB like protein 1)
- Ptpn6 (protein tyrosine phosphatase, non-receptor type 6)
- Rpgr (retinitis pigmentosa GTPase regulator)
- Gngt1 (guanine nucleotide binding protein (G protein), gamma transducing activity polypeptide 1)
- Il6 (interleukin 6)
- Irs2 (insulin receptor substrate 2)
- Ahi1 (Abelson helper integration site 1)
- Unc119 (unc-119 lipid binding chaperone)
- Gnat1 (G protein subunit alpha transducin 1)
- Atp8a2 (ATPase, aminophospholipid transporter-like, class I, type 8A, member 2)
